trachea cartilage development
Rattus norvegicus, Gene Ontology annotations

The process whose specific outcome is the progression of the tracheal cartilage over time, from its formation to the mature structure. Cartilage is a connective tissue dominated by extracellular matrix containing collagen type II and large amounts of proteoglycan, particularly chondroitin sulfate.

Identifier: GO:0060534
Parent terms: is a cartilage development; part of trachea development
Child terms with annotated genes: trachea cartilage morphogenesis (4)
Aspect: biological process
Evidence codes: ISO sequence orthology

Genes annotated directly: acts upstream of or within, ISO (4):
- Rara (retinoic acid receptor, alpha)
- Rarg (retinoic acid receptor, gamma)
- Sox9 (SRY-box transcription factor 9)
- Srf (serum response factor)

Further genes annotated to more specific terms (4):
Lrp6, Hoxa5, Rspo2, Wnt7b
